Organism: Saccharomyces cerevisiae S288C
Source: Gene Ontology annotations
Aspect: biological process
Evidence codes: IBA biological aspect of ancestor; IMP mutant phenotype

Genes annotated directly (1):
- ABZ1 (4-amino-4-deoxychorismate synthase): involved in, IMP PMID:8346682; IBA

GO term: 4-aminobenzoate biosynthetic process
The chemical reactions and pathways resulting in the formation of 4-aminobenzoate, an intermediate in the synthesis of folic acid, a compound which some organisms, e.g. prokaryotes, eukaryotic microbes, and plants, can synthesize de novo. Others, notably mammals, cannot. In yeast, it is present as a factor in the B complex of vitamins.
Identifier: GO:0008153
Synonyms: 4-aminobenzoic acid biosynthesis; 4-aminobenzoic acid biosynthetic process; p-aminobenzoic acid biosynthesis; p-aminobenzoic acid biosynthetic process; PABA biosynthesis; PABA biosynthetic process
Parent terms: is a amino acid biosynthetic process; is a aromatic amino acid biosynthetic process; is a benzene-containing compound metabolic process; is a monocarboxylic acid biosynthetic process
